# non-severe combined immunodeficiency due to COPG1 deficiency

Organism: Homo sapiens
Source: GenCC gene-disease validity submissions

Genes (1):
- COPG1 (coat protein complex I subunit gamma 1): limited (autosomal recessive, ClinGen) PMID:22304919 PMID:33529166; supportive (autosomal recessive, Orphanet) PMID:33529166

Identifier: MONDO:0800136
